Gene list: tail bend angle increased WBPhenotype:0002289
Species: Caenorhabditis elegans
Database: WormEnrichr library Phenotypes WormBase 2018
Set type: genes associated with a phenotype

Genes (83):
- 21ur-13027 (ncRNA)
- acr-10 (AcetylCholine Receptor)
- acr-15 (Acetylcholine receptor subunit alpha-type acr-15)
- acr-18 (AcetylCholine Receptor)
- acr-2 (Acetylcholine receptor subunit beta-type acr-2)
- acr-23 (Acetylcholine receptor monepantel-1;Betaine receptor acr-23)
- acr-3 (Acetylcholine receptor subunit beta-type acr-3)
- apb-1 (AP complex subunit beta)
- asic-1 (Degenerin-like protein asic-1)
- bas-1 (Aromatic-L-amino-acid decarboxylase)
- basl-1 (Aromatic-L-amino-acid decarboxylase)
- C29E6.8 (ncRNA)
- C38D9.2 (RING-type domain-containing protein)
- del-4 (Amiloride-sensitive sodium channel)
- del-9 (DEgenerin Like)
- delm-2 (DEgenerin Linked to Mechanosensation)
- dop-2 (Dopamine receptor 2)
- eat-16 (RGS domain-containing protein;Regulator of G-protein signaling 7)
- egg-5 (Inactive protein-tyrosine phosphatase egg-5)
- egl-10 (Regulator of G-protein signaling egl-10)
- egl-14
- egl-17 (uncharacterized protein)
- egl-18 (Putative transcription factor egl-18)
- egl-24
- egl-27 (Egg-laying defective protein 27;GATA-type domain-containing protein)
- egl-32
- egl-33
- egl-42
- egl-5 (Homeobox protein egl-5)
- ets-10 (ETS class transcription factor)
- F54E4.4 (ShKT domain-containing protein)
- flp-16 (GQTFVRF-amide)
- flp-19 (WANQVRF-amide)
- flp-21 (GLGPRPLRF-amide)
- flp-25 (FMRF-Like Peptide)
- flp-6 (QQDSEVEREMM)
- flp-9 (KPSFVRF-amide 2)
- gld-1 (Female germline-specific tumor suppressor gld-1)
- gly-2 (Alpha-1,6-mannosylglycoprotein 6-beta-N-acetylglucosaminyltransferase)
- gpa-10 (Guanine nucleotide-binding protein alpha-10 subunit)
- gpa-14 (Guanine nucleotide-binding protein alpha-14 subunit)
- gpa-15 (Guanine nucleotide-binding protein alpha-15 subunit)
- gpa-17 (G Protein, Alpha subunit)
- gpa-2 (Guanine nucleotide-binding protein alpha-2 subunit)
- gpa-5 (Guanine nucleotide-binding protein alpha-5 subunit)
- gpa-8 (Guanine nucleotide-binding protein alpha-8 subunit)
- gpa-9 (Guanine nucleotide-binding protein alpha-9 subunit)
- hcf-1 (Host cell factor homolog hcf-1)
- ins-11 (B-chain-like peptide)
- ins-25 (INSulin related)
- ins-27 (INSulin related)
- ins-31 (INSulin related)
- ins-35 (INSulin related)
- K11G12.9 (ncRNA)
- lon-2 (LONg)
- mir-124 (ncRNA)
- mod-1 (Serotonin-gated chloride channel mod-1)
- nlp-18 (Neuropeptide-Like Protein)
- npr-11 (Putative neuropeptide Y receptor 11)
- npr-2 (G-protein coupled receptors family 1 profile domain-containing protein)
- npr-5 (G-protein coupled receptors family 1 profile domain-containing protein)
- ocr-3 (Ion transport domain-containing protein)
- ocrl-1 (Rho-GAP domain-containing protein)
- pcca-1 (Propionyl-CoA carboxylase alpha chain, mitochondrial)
- pmk-1 (Mitogen-activated protein kinase pmk-1)
- ser-4 (G-protein coupled receptors family 1 profile domain-containing protein)
- ser-5 (G-protein coupled receptors family 1 profile domain-containing protein)
- snf-1 (Sodium: Neurotransmitter symporter Family)
- srp-8 (Serpin domain-containing protein)
- syg-1 (Ig-like domain-containing protein;Synaptogenesis protein syg-1)
- T19A6.1 (PQ-loop repeat-containing protein 1)
- tbh-1 (Tyramine beta-hydroxylase)
- trp-1 (Transient receptor ion channel domain-containing protein;Transient-receptor-potential-like protein)
- trpa-1 (Ion transport domain-containing protein;Transient receptor potential cation channel subfamily A member 1 homolog)
- trpa-2 (Ion_trans domain-containing protein)
- tyra-3 (G-protein coupled receptors family 1 profile domain-containing protein)
- unc-105 (Degenerin-like protein unc-105)
- unc-122 (Olfactomedin-like domain-containing protein)
- unc-18 (Acetylcholine regulator unc-18)
- unc-2 (Voltage-dependent calcium channel type A subunit alpha-1)
- unc-29 (Acetylcholine receptor subunit beta-type unc-29)
- unc-8 (Degenerin unc-8)
- zyg-9 (Zygote defective protein 9)
